Organism: Homo sapiens
Source: Enrichr library Rummagene kinases
Set type: gene sets mined from supplementary tables of open-access papers
Resource: https://rummagene.com/

Genes (27):
ABHD17A, ADAMTSL5, ADAT3, AP3D1, APC2, ATP8B3, BTBD2, CSNK1G2, DAZAP1, DOT1L, GAMT, IZUMO4, KLF16, MBD3, MEX3D, MKNK2, MOB3A, NDUFS7, ONECUT3, PCSK4, PLK5, REEP6, REXO1, RPS15, SCAMP4,
TCF3, UQCR11

Gene list: PMC5189935-pmed.1002201.s013.xlsx-HR HER2- Deletion-19P13 3 ERBB2
Study: PMC5189935
